Factor: BRD2 (bromodomain containing 2) (part 4 of 9)
Species: Homo sapiens
Database: GTRD 20.06
Method: at least one ChIP-seq meta-cluster of the factor in the promoter, -1000 to +100 bp from the transcription start site

Bound genes, continued:
ENSG00000272438, PARP1, MIR23A, DPH5-DT, ENSG00000196295, PRMT3, MLNR, AL022313.2, ENSG00000203414, LL0XNC01-250H12.3, ENSG00000270706, SLC5A11, MIR6080, ENSG00000245385, SLC35F6, AC010542.2, LOC124904686, SAXO2, USP39, UNG, ENSG00000244036, ABCA3, STAG1-DT, OTULINL, AC114271.1,
ZNF622, SCARB1, FBXW5, KRT18P53, ZNF398, ENSG00000226840, SCARNA17, MIR762, RNA5SP354, ENSG00000105889, ENSG00000235924, NR2C2AP, ARAP2, ZNF124, TAF12, AC021188.1, MIR191, ERAP1, NUFIP1, MIR760, LOC100129554, ARL14EP, RAPGEF3, ENSG00000236352, ENSG00000234647,
RNA5SP323, AC145285.6, MIR4512, ENSG00000275146, PHAF1, ENSG00000278995, LIN52, AC026461.3, ZNF516-AS1, MMP2, STIM1, ENSG00000217769, SEC22B, STEAP1B-AS1, NR2F6, TMED8, CDK13, ENSG00000250529, ZNF584, SNORD13P3, CDC23, AC097532.2, CD47, PLAC8, RPS6KA3,
ZNF385C, GTF2E2, COX6CP7, RN7SKP222, CFAP161, SELENOO, ZNF280D, MEA1, POLRMT, SIDT1, RDH11, AL118558.3, ANKRD22, LGMN, ENSG00000237775, TAFA5-AS1, MAP2K5-DT, SP110, ARRDC4, SRP72P1, SNHG31, ENSG00000257433, ENSG00000226054, SLC16A10, PJA1,
CFAP144, AC006159.2, GEMIN4, PDPN, ANKRD13C-DT, ATP6V1G2, NLRP14, MIR4453HG, ENSG00000267340, ENSG00000265888, SLC19A2, ENSG00000239911, CNKSR2, AC139493.2, INSYN2B, MRPL40, FIGNL1, CDK15, RNU6-828P, ZSWIM1, CNOT6L, GGCX, GPX4, AC090983.1, ELOF1,
RPS27AP4, LOC124904544, AL929236.1, C17orf114, ENSG00000267526, AC034102.6, SH2B3, TBC1D32, WDR82, CDCA5, TEPSIN, AC009133.2, ENSG00000260443, ENSG00000255471, GRIFIN, MRPL37, TOMM40L, NTN3, COL6A3, P2RY2, ENSG00000267147, AL117378.2, LOC124902596, LRRCC1, MT-ATP8,
METTL2A, EGR4, AF111167.1, TCF12, KLHL21, SAXO1, AC091962.1, ENSG00000227248, NFKBIB, ZNF836, ENSG00000243501, GRID2, KXD1, AC004771.4, ENSG00000256717, HOXD3, AL035541.1, PEG10, MDH2, ENSG00000231711, KRABD5, ACACA, PITPNB, RNASEH2A, SLC27A5,
CIMIP5, ZNF286B, RLN3, AC005722.4, MIR9-1HG, DTNBP1, MST1R, AC092687.2, TRAJ56, RNF32-DT, ADAMTS13, NELL2, PCSK2, TRIM68, C19orf12, FKBP11, ENSG00000267618, HOOK1, COL4A1, NEUROD2, PHF19, AL109614.1, EXOSC9, PRKAR2A, RFPL2,
GPR161, GIMAP2, LCT-AS1, CWF19L1, SOX11, SPP1, LOC124903956, PIP5K1B, RPL7L1P8, KALRN, EMC3, MLXIPL, LINC03008, SIRT7, AC008572.1, ENSG00000253997, ENSG00000251357, ENSG00000272921, PRKN, GNA14-AS1, ENSG00000255074, UBA1, TRAF3, PEX19, TSKU,
TUT1, AC011815.1, ANKRD42, HNRNPA3, PSEN1, ENSG00000111671, GRIA4, ICA1, ZNF23, IL15, HCP5, TNFRSF10D, HR, SYNGAP1, MAGEA4, SRPK1, ENSG00000230617, GRIK4, CHMP1B2P, LAMTOR1, NR3C2, ENSG00000278952, ENSG00000206828, SCML1, TMEM235,
ENSG00000243038, EGILA, LENG1, SHISA9, IQANK1, ZNF799, ENSG00000276609, TTC7B, MAP3K7CL, ENSG00000232298, ENSG00000256721, KATNAL1, ENSG00000267409, NT5DC1, EGFL8, TYMP, ZSWIM7, CRACR2B, AFF4-DT, AP3B1, CADPS, RNU6-1176P, THRA, AUH, ACTL10,
RDH10-AS1, ENSG00000235285, ADRA1D, GOLGA5, AC093503.2, TIRAP-AS1, RAD51D, BCL2L13, ENSG00000258018, CP, ARID4A, CTHRC1, PSMD8, MIR4787, LILRB4, BRF2, GIRGL, AL035701.1, NAF1, ENSG00000276805, ACAA1, TLN2, ENSG00000224172, VAV2, FERMT3,
LARP4, TBC1D2B, FAM221B, RNU2-63P, SNORD10, LINC02649, ENSG00000260641, RPL35, LINC01409, AC104794.5, ENSG00000274879, ENSG00000267581, PRKAG1, MOSPD3, AC095057.2, UBL4A, MED13, RTN4, FAM204A, BEX2, CHST13, RPS16, AC126118.1, AC092807.3, PGAP1,
C5orf52, ENSG00000241095, PIF1, NAT14, ENSG00000226465, SH2D1B, ENSG00000240063, SLC35F2, CLEC11A, SLC2A8, BMS1, CDCP2, ADAM18, AL023803.3, ARHGEF2-AS1, KLHL4, SLC43A2, ELMO2, HDIP1, RNA5SP284, RNU6-20P, CSNK1D, HOXC6, RPL7P43, ERBB2,
LETM2, LOC105371956, TMEM192, NUS1, FBXL13, TICAM2, PIM2, RBM18, USP51, C17orf78, ZNF737, ENSG00000237263, RANGAP1, VPS13A-AS1, EIF3J-DT, ATG16L1, ENSG00000255145, CEP85, FLYWCH2, ENSG00000272692, SMIM43, AC004156.1, AC011479.2, MTDH, PCBP4,
MTF2, AL360182.2, CTNNBL1, ENSG00000249741, SMYD5, RPS15P6, WRAP73, AC016999.1, VAMP7, E2F2, SLC39A7, TK2, LINC00355, PSMD9, AL117190.2, ACTR8, USP38-DT, THAP3P1, ENSG00000255139, RNU105C, KMT2D, ENSG00000259053, RAMAC, NRXN3, AADAT,
AL035420.3, ENSG00000233915, HGSNAT, SNORD35B, CISD2, GCNT4, AL158055.1, C16orf82, GAP43, AC005342.1, TRAPPC2B, ENSG00000233013, TSPAN12, RAB11FIP1, RIPOR2, ENSG00000272662, TMPRSS7, H4C2, ENSG00000260549, ENSG00000254610, HCCS, TRIM47, ACTN2, AC040904.1, RADX,
SLC38A7, PRDM6-AS1, EFCAB6, FNDC4, GUSBP5, ZMAT2, TENT5A, ABRAXAS1, SNORA21B, FAM220A, GSR, IFI35, EIF1AX, ANKS1B, SELENBP1, KANSL1, ALDH7A1, GLRX5, NIT2, SORBS1, AL139035.1, LINC02902, TMUB2, RPP40, ENSG00000265118,
AL138885.2, MRPL11, FLII, H2AJ, AC008734.2, AC104187.1, CBFB, LAMC1, ENSG00000225580, CDKL3, SPEN, BTAF1, ADCY6-DT, CYP39A1, MYO1H, TRIM36, SMARCAL1, FSTL5, LOC100422513, MARCHF4, VMA21, UBP1, CTAG2, SMG9, UBR1,
MYG1-AS1, MGARP, HFM1, GABRA5, GPR153, SCCPDH, MED17, ENSG00000197099, SVIL, AC004817.3, LYAR, RPS27L, MTCL1, PLCD1, ENSG00000233509, MT1F, ENSG00000246982, AC022447.6, CD6, DCAF13, SNHG10, SYNRG, ATP6AP2, AL132801.1, EXOC1L,
HDX, LINC02331, AC013394.1, AC116036.2, RBM33-DT, SLTM, ENSG00000255790, ENSG00000234699, AC124861.1, SYK, MCRS1, ENSG00000233108, NMI, ENSG00000261691, AC007637.1, ORC5, AC025262.1, TTC12-DT, SLC30A9, ZNF322, RGS16, ZNF175, DLK2, EIF4B, TSR3,
VASP, GBA2, CNTNAP3B, DYNLT5, CHFR, ENSG00000260572, ZNF296, ENSG00000271680, OXLD1, ENSG00000249293, SERF2, LINC01354, ANKRD33B, KIF26B-AS1, ENSG00000251151, TFPT, INTS13, ENSG00000274265, EPS8, BCAP31, BPHL, SLC10A5P1, PDIA6, PTGER4, RN7SL392P,
HELQ, PIK3AP1, ESRRB, AC090826.2, SPIB, ENSG00000279742, MRM1, ZBTB38, SASH1, ENSG00000283245, SLC35B4, LNP1, ENSG00000279409, SLC13A3, TBC1D1, NMT1, SERINC2, PABPN1, MSL3, C1orf35, LRR1, SNORD3J, ENSG00000272192, FBXW9, ENSG00000283143,
ENSG00000253819, LY6K, NPDC1, ENSG00000269968, MARVELD1, AC008915.1, ENSG00000234964, ENSG00000232742, RDM1, ZSCAN25, NPC2, ARHGAP10, LRPAP1, PUDP, NT5C3B, RUSC2, ZDHHC2, SREK1, ENSG00000251537, PLCL2, CFAP298, ENSG00000254283, LOC105370047, CT66, LINC01091,
GTSE1, C2, PRKACB, ZFP69, PLD5, MTX1LP, STAG3L1, FAM13A, MRPL17, RNU4-39P, HACD4, VPS37A, TOX, TP53INP2, AC010300.1, MIR4734, RBM7, H2AX, ENSG00000283208, EXOC5, CADM1, MIR5088, LINC02265, ANO9, LCP1,
RNA5SP146, KRT18P59, KRT6B, CRIPT, CFH, AC245884.1, CNOT1, AC064801.1, MPDU1-AS1, CEBPB-AS1, TYRP1, TSPAN8, STK40, RERE, ENSG00000224344, LOC101928008, SUN2, PIGW, STT3B, AL392086.1, NEXN-AS1, LINC02963, ENSG00000250264, ABCA17P, NCAPH,
MIR3611, AGPAT2, BATF, PSEN2, TCL1A, HS3ST3B1, BRAT1, RN7SL219P, FOXJ3, HMGN1P23, NAPEPLD, ROR1, IFT56, CRYBG3, ABHD4, USP47, LOC101927896, SLC35B3, CCDC18, BRCA2, AC134978.1, LINC02412, ENSG00000254367, RAMP2, C19orf84,
EXOC6, LINC00917, BAHCC1, LINC00862, FOXL2, TSPEAR-AS1, NOPCHAP1, IZUMO1, ENSG00000234494, CCDC134, G6PC3, HMGCS1, ACER3, SAMD9L, ENSG00000232879, CHCT1, DHCR7, LOC105371574, CDH12, COL12A1, AL359764.1, ENSG00000255330, NETO2, PPARGC1A, RNF146,
GFM2, AC124254.2, ENSG00000249240, RNF5, ADA, ZC3H7A, OGFRL1, ZNF304, RPS24, ZDHHC8, UNKL, HOXC13-AS, ENSG00000232118, SNX10-AS1, ZMYND8, INO80C, LRRC37B, ADAM12, SIK2, MST1L, ENSG00000224361, HOXB-AS3, CLK1, ASCC2, MIR4634,
TIAM1-AS1, CHIT1, EHD3, TSR1, PRMT5-DT, SNORA1B, MSN, CTSL, BFSP1, EXD3, SERTAD2, CCNJ, FEZF2, COSMOC, IFT88, NPLOC4, ZDHHC16, ENSG00000265099, BAHD1, HAGH, PLA2G4D, AC113347.4, IL18, KIF21A, POLR1E,
CDH23-AS1, ENSG00000228288, CCNE2, AC007663.3, PARVA, WBP2, AC005618.1, TMEM69, H2AC6, AC130343.2, LINC01825, MIR378D1, NAA50P2, LMBRD1, CSMD3, RNU6-199P, CDH16, LINC01011, FYRD1, DSEL, CDR2, FAH, ZIM2-AS1, LIFR, ENSG00000251680,
ENSG00000250600, FAM99B, EIF4BP2, AC096642.1, RNF157-AS1, ENSG00000234607, RSF1, ALOX12, LETR1, CRLF1, BCR, ENSG00000268455, DNMBP, SRGAP1, ENSG00000250602, CRYZL2P, AC008494.3, JAK1, AC100778.1, MCF2, MGAT1, FEZ2, PHOX2B-AS1, CREG1, ARNT2,
PLBD2, ENSG00000260874, ENSG00000255517, SCNN1A, AIFM1, GLDN, MIRLET7I, KCNA4, AC092143.2, ENSG00000224358, H4C12, ENSG00000227008, CTU1, RPL23AP82, AP000769.2, TRPV1, DDHD1-DT, IL12A, GPC1, PYGO1, MFSD12, SBNO2, BRD1, PLS3, HNRNPH3,
TAPT1, ZSCAN16-AS1, ENSG00000263884, ENSG00000267676, ENSG00000231991, AL360268.2, HM13-AS1, GPBP1L1, CPLANE2, AL512488.1, MIR4310, AL807757.2, SNORD2, GCOM1, IFNGR2, EGFR, ARPIN-AP3S2, HIP1, NREPP1, CDC42EP2, UGT8, TOM1, RNA5SP411, ENSG00000231113, HSD17B2,
SIRAL2, CAPN10-DT, ABHD17B, AP001005.3, ENSG00000264668, HAPLN1, ENSG00000272853, HCG15, ENSG00000248235, EFR3B, SLCO4A1-AS1, C10orf143, RN7SL471P, SLC25A32, MIR4522, AC106037.3, TRAPPC9, SHF, FKBP4, LOC100131465, PXN-AS1, ESS2, NARF-AS2, DECR1, LINC01003,
DHX32, ZNF827, ENSG00000227038, IRF3, RAG2, COX8CP1, SEC14L5, ZKSCAN5, ENSG00000254140, ZNF692, PDF, RWDD3, EFCAB11, LINC02387, ENSG00000226515, ENSG00000272657, CASC2, NRK, SLC25A27, RNU2-36P, SULT2A1, MYEOV, ENSG00000272896, JMY, CDH22,
SRC, RNU6-316P, FDPS, ENSG00000279865, LMAN1L, LINC01111, AL138966.2, ENSG00000260726, PMF1-BGLAP, A1BG, ENSG00000213148, NBEAL1, H1-1, FAR2P2, GALNT5, ENSG00000268731, SMIM45, AC022201.2, CHAMP1, CUL4B, TMEM196, SERPINB9, THUMPD3, HCAR2, FASTKD5,
TRPM3, ABRAXAS2, SLC25A4, ENSG00000273189, ENSG00000251171, AL139288.1, ABCC6P2, NUP210, AC106028.4, ZNF385B, IPO4, DDX31, JADE1, RNU6-728P, LZTR1, AC080075.1, CACYBP, ENSG00000259774, CPA6, AL049651.2, LINC01124, BHMT2, LITAF, MMADHC-DT, NCEH1,
FOXF2, ODAD4, ENSG00000204055, OR5G5P, TMX2, TNRC6C, ENSG00000223745, RNU6-1220P, CSTF3, LINC02987, ILF2, TRIM25, TOMM34, POLR3F, UBXN2B, ENSG00000259144, LIPT2-AS1, AL354861.3, ENSG00000267751, ZMYM6, ENSG00000271666, CFD, RNU6-1009P, ZNF14, ACCS,
STRADB, NME7, ZNF221, RHOD, C1RL, INAFM2, LINC01703, ENSG00000277357, LINC02268, PTPRR, ENSG00000279815, ZNF91, DSCAM, FOXQ1, CHCHD1, ZNF432, IQSEC2, LOC124900540, LLPH-DT, IL17RC, AL121906.1, AC105275.1, MED8, RNU1-8P, APOBEC3G,
AC008972.1, DIAPH1-AS1, GALNT8, AGGF1, MTFR2, SP7, PHRF1, EDEM1, RGPD8, CDX2, RNF2, CCR10, PRSS21, TMC5-AS1, ENSG00000258711, MTND2P28, MRPL49, YJU2, NANOS3, ENSG00000240006, AC134312.3, AC113418.1, SLC22A23, LOC124901990, ENSG00000250654,
AC091062.1, JPX, AGBL2, C11orf71, SNORD14D, NTNG2, AL031985.3, ENSG00000267952, RN7SL454P, ZNF480, ENSG00000274775, H2BC9, ADSS1, EVX1, DPAGT1, ENSG00000263020, ALOX5AP, ALG2, EMP2, CCDC82, ZNF382, ZNF711, RPS25, CDC20B, ENSG00000272459,
SURF1, COA1, CTDNEP1, PTPRB, BMF, NT5DC4, LMX1B, VESTAR, DPP10-AS1, NPAT, NCOA5LP, TENT2, FLT3LG, ZBTB2, TRAV10, ROR2, RUBCNL, ZFYVE19, RABGAP1, MTX2, AC010834.1, NMNAT1, ENSG00000256500, ENSG00000225506, PTPN18,
OSBPL5, ENSG00000234076, TRMT61B, SAP18, CCDC159, TRAM2-AS1, TMED7-TICAM2, LPAR6, LINC02172, AC005837.4, XRCC4, CENPBD1P, MDFIC, ENSG00000235790, DST, PHLDA3, DDAH2, FTH1P22, DHH-AS1, LOC100419293, AC010445.1, ZCCHC14, LOC100287498, ENSG00000272721, PRO1804,
DPP6, EHBP1-AS1, ENSG00000213003, LINC00240, CDC42SE2, ENSG00000280420, ENSG00000276678, ENSG00000233203, RRAGD, GTF3C2-AS1, PEDS1, PCDH11X, LOC124902888, PRAME-AS, TNPO3, MRPS35, CIP2A, AZU1P1, ENDOU, TICAM1, RNF39, CTNNA1, CAV2-DT, SLC9C2, TMPRSS12,
ENSG00000253217, IGLV1-51, PLPBP, AL021878.2, POLE4P1, LOXL2, IFT54, LETM1, ITSN2, AL354674.1, ZNF862, ENSG00000215440, BRD2, MAN2A2, ATP6V0E1, AC004054.1, MARCHF10-DT, SPAST, ENSG00000249673, RAMP2-AS1, SFXN1, AAGAB, AATF, PFKP-DT, CDAN1,
LOC124903667, AC003092.1, ENSG00000214533, MIR7848, LEMD2, ENSG00000244619, GPNMB, HAUS4, DNAH10, RCHY1, AC009487.1, NAIP, ENSG00000267550, SUB1, MAST1, KLC3, TMCO6, ANKS1A, LINC02055, ENSG00000179101, DNAAF2, WDFY2, AC108136.1, ENSG00000220505, AC073842.1,
ENSG00000261226, ENSG00000258017, AL136376.1, ZNF593, ENSG00000223503, RNU6-475P, AC007656.2, SCHLAP1, SNRPC, SGCB, ZNF621, MIR148A, AL359094.2, ENSG00000267002, ALPK2, LINC00303, ABHD11, PA2G4, TEX26, FOSL2, EDARADD, ELAC1, TLL2, IGLV2-33, OXGR1,
ENSG00000276206, FOXB2, AC147067.1, SEC31A, PKD1, PSMD14-DT, RNA5SP429, RP9, OCEL1, RNA5SP97, LOC100505942, NBEAL2, SEMA3F, RN7SL41P, RNU6-1105P, ENSG00000227722, ENSG00000273137, VIT, ENSG00000280280, IRF5, ENSG00000260729, SAMHD1, ENSG00000267179, MPC2, BUD31,
CKB, ENSG00000224086, LINC02774, SKP2, ZNF34, ENSG00000228683, RRBP1, AL031716.1, MAD2L1BP, ENSG00000283635, MORN1, VBP1, SEMA6D, ENSG00000235338, MMP10, HRK, RASSF3-AS1, FUCA1, EEIG1, NHLH2, NEDD8-MDP1, CD40, IMMT, RPL39L, NOVA1,
PPP6C, PIGM, PTPRE, USP34, PEX6, FAM91A1, POFUT2, LINC02226, FASTK, AC104662.2, ENSG00000230204, LIX1L-AS1, CSF1, PPP4R2, AQP6, POU2F2, RNU6-992P, RNF208, SLC35D2, YPEL1, ABT1, ZNF56P, CITED2, MDGA1, C2CD2L,
LOC105373352, HDAC11, TLE5, SPHK1, INPP1, CENPL, ABCG2, MAPK4, INHBB, LINC01234, ENSG00000275693, EXO1, GJB7, TMEM63C, ACO2, ENSG00000164393, BTBD18, ECI2-DT, VIPR1, ZNF646, MCCC2, MGAT3, ARRDC1, PPARG, CENPQ,
AC006435.3, LINC01551, ENSG00000236141, UBA3, MT-TY, PARP15, NFIB, HACE1, HIRIP3, DNPH1, CIMAP1C, COA7, GALNT10, ENSG00000250515, ENSG00000198788, NPTXR, ENSG00000258507, IER5L, ZNF22-AS1, JTB-DT, SMPD4P1, JUND, HCRTR1, CEP70, ZNHIT3,
ARMCX6, MIR6070, ADGRF3, AC134043.2, TNKS2, RIPK1, PCDHGC4, AL645939.4, NUDT21, SLC37A4, NUP85, ENSG00000236869, RASL11A, ENSG00000214559, FBN1, PSTPIP1, ENSG00000270330, SLC25A29, MEN1, SACK1G, ZFAND2B, ELP1, ENSG00000251548, AP003969.1, ENSG00000267416,
DESI2, AC090791.1, TXNDC15, ATPAF2, ENSG00000262587, AC093904.1, DGUOK-AS1, CD68, SOX13, CIDEB, ADCK1, SNX7, RPL30, TIMM10B, COQ8A, SGMS1, PCDHB12, RBM4, SUSD3, ENSG00000272162, ENSG00000280188, ENSG00000233825, SMIM14-DT, ENSG00000279063, RNY1P5,
AL807740.1, FBP1, CEACAM3, LINC01972, BBS7-DT, ANKRD54, MIR1284, ZNF174, LRRC37A6P, NOS3, WFDC21P, CREB3L3, MAP2K4, BRD9, GPR176, FAM86B1, TSPAN10, MDC1, APH1B, GTPBP2, ENSG00000230385, MARS2, SAMD4B, AC008808.1, FAM186A,
NOSTRIN, CPSF6, RNA5SP22, HERC1, GRIK5, ENSG00000279539, NDC1, ACSS3, ENSG00000283590, AGTR1, YJU2B, ENSG00000247844, SELENOF, METTL22, SNORD46, LOC101927495, ENSG00000256594, AC087235.2, CIART, ENSG00000231566, LOC122526780, CLCC1, MIR3926-2, HSD17B6, ZBTB34,
ENSG00000230098, TRAF1, PNMA8A, ENSG00000253821, EGR3, ITGB2, EEF2K, MIR4674, RFNG, STIM2-AS1, HYCC1, RNU6-481P, PLAUR, AC022148.1, AC243547.2, ZNF570, DYNLT1, HEYL, SLC9B2, KRTAP4-6, KCNS3, EHBP1, PRND, WDR36, TMEM135,
MIR3912, ASF1B, GPAA1, DIRAS2, EVA1C, AL139383.1, ENSG00000280035, KCTD18, CDK2AP1, ENSG00000254271, FHL3, USP32, PEX5L, CCDC74A, NUDT8, NDST3, PTPRS, RNF183, PTPRN2, LINC01194, AC093523.1, TNFRSF19, ZFYVE21, IPO8, RAB30,
ENSG00000225905, ENSG00000256514, WDR5, ST6GALNAC1, ODAD1, AVIL, APIP, ATMIN, ENSG00000256310, ENSG00000183308, ENSG00000234946, NQO1-DT, ADH5, ANTKMT, KLF16, TBL2, EWSR1, LAGE3, AC123595.2, LOC100422418, RPS11, LINC02899, AL844908.2, AGT, ZNF582,
NAXD-AS1, HLTF-AS1, MMP23B, MAP4K5, LINC02851, MMP8, ZBTB37, ENSG00000283147, AC013726.1, HLCS-AS1, TSPAN5, NR1I2, PYGO2, LRRC38, RCBTB2, RNF111, MAP6D1, RTL8A, RNF227, SFXN5, ENSG00000273049, KTN1, LOC389199, AC004466.2, PCDHGA10,
RALGAPA1P1, HSD3B7, Z97192.3, ENSG00000226472, SPTBN4, RAD18, PROCA1, TOB1-AS1, LOC124903436, RAB5IF, MIR3181, SOST, ADGRL1-AS1, PSMB8-AS1, DLG1-AS1, ENSG00000166848, FHL2, SYT13, STIM2, LOC105376429, BCAT2, MRPS30-DT, ENSG00000279422, MAP4K4, ARL5A,
LINC02756, CCNI, IL9RP2, CRIM1-DT, ZFP2, ABCA5, TRIM63, PPP5C, ARMC3, INCENP, FKBP5, ENSG00000267490, ANAPC5, LRFN2, DNAJB2, ITFG1, PPP1CC, MIR3193, ENSG00000279524, DENND2A, FBRSL1, FMNL1, ELFN2, AL021707.4, RNU6-1331P,
RN7SKP76, WDR31, PDGFA, IGLV3-19, SKIC8, FHIP1A, DLL4, MIX23, PACRG-AS1, FZD4, LARP1B, SLC15A3, C1QTNF7-AS1, RNA5S17, AC010280.1, BOD1L1, ZCCHC17, NRBP2, LITATS1, ZNF461, PTENP1-AS, ENDOD1, PPP1R15B, CDC42BPB, ENSG00000254223,
LOC101928295, ST3GAL6, ILF3, CNTN2, SLC22A11, ENSG00000275210, ITPR3, PTK7, HCG9, WDR35, RN7SL30P, PURG, ENSG00000258048, USP29, PHOSPHO1, ENSG00000265015, CBX5, ACBD7, LINC01605, SIRAL1, PLP1, OSTF1, PSMC5, AC051649.1, RBBP5,
ODF2, DVL2, RCC1L, H2AC11, SCN1A, ENSG00000269110, RPP30, HTR5BP, SYNPO2, TIMM50, GANAB, KIF25, ENSG00000269505, RSPH1, HYKK, LOC124905119, KAZN, ESF1, MRGBP, BCAN-AS2, ENSG00000234108, STX2, RFX1, AC108693.2, LINC02476,
OTUB2, PLEKHS1, ADRM1, TUBG1, ENSG00000237586, ERAL1, SORT1, LINC01098, APOM, OSBP2, ZBTB33, LINC02525, APOA4, PTRH2, MRPL9, IGLV6-57, WDR72, ADRB1, TMEM242, ENSG00000278993, ENSG00000163156, TMEM107, SLC25A39, SHPK, USP20,
PGAP3, UBTF, SLC22A8, RPS6KA5, SPMIP6, ENSG00000232105, H2BC5, SERPINF1, RNU6ATAC27P, INAFM1, MYPN, TBX6, SP3, NOL12, TBC1D10A, SMARCAD1-DT, AK1, ZNF503, TMEM260, ENSG00000273297, SPTBN5, LCN12, Y_RNA, KDM3A, ENSG00000240875,
SNORD33, TSC22D2, MIR4733, LINC02377, COX16, IGSF1, SULT1C2, UBE2Q2P6, CHRDL1, ENSG00000144455, OR1X1P, PAPOLA, ENSG00000279993, MEFV, SPA17, ENSG00000233644, CARHSP1-DT, SLC7A5P1, PDE8B, RPL18AP3, ENSG00000279491, AP005203.1, RN7SL1, AC135507.1, ENSG00000240050,
EHMT1, UNC119B, FHIP2B, LOXL3, HOXA7, CTCFL, LIMS2, MARCHF1, FXR2, AC124276.1, FIP1L1, TULP3, ENSG00000279517, AL513323.1, ITPR1, C1QTNF1, COBLL1, ENSG00000264187, MROH1, ABI2, ANKRD17-DT, AC021594.2, ENSG00000271253, SNX19, MRPL27,
SRGAP3-AS3, AC007064.2, RASSF9, S1PR1, LINC02971, ST13, MIR4638, RBM15, RARRES2P10, ZNF669, IL40, PRKDC, ARHGEF7, RPS15A, SUFU, GNGT1, TTC3, RNU5D-1, FXR1, ENSG00000234811, FBXO2, SNX18, TMEM82, ENTPD3-AS1, DVL3,
LNCTAM34A, AC092720.1, AL512380.2, ENSG00000268992, AC007375.3, TMEM134, ITGA3, ICAM2, SNORD12C, RAB17, RNA5SP160, MICB, RN7SL319P, ENSG00000236797, CENPU, ENSG00000277502, ENSG00000230952, CTCF, TSACC, ENSG00000225978, RNU5F-1, ENSG00000232480, STX6, TJP3, TRPC2,
RFESD, RAB37, CSAD, CYBC1, STAM2, TRAV18, HMCES, LIMS1, KCNE3, DIS3, TMEM178B, BICDL2, PTPRU, ENSG00000228703, CHIC2, LOC284788, MIR3131, ITPKB, ENSG00000277809, ENSG00000250243, ASB7, ENSG00000188280, SRM, ULK1, APBB2,
SYNM, CARNS1, LINC01970, RN7SL688P, NSMCE4A, ENSG00000224312, RBM11P1, ILRUN, RHOG, NCDN, RBPMS, P4HB, SLC30A4, SYNE4, IRGQ, NBPF15, CACNA2D4, SNX17, RPL23P11, ERICH6B, PRDM16, STXBP5, AC245014.1, RNVU1-26, L3MBTL2,
BRCC3, TMEM74B, ENSG00000220378, CORO1B, ARC, ENSG00000256276, CPSF3, GGA2, NUDT19P5, ENSG00000283263, ITPR1-DT, RPS26, LINC00958, QNG1, NF2, MANBAL, KY, ENSG00000124593, ZNF677, SLC47A1P1, ENSG00000254966, ONECUT2, GTF3C5, CYP2E1, ENKD1,
ENSG00000278969, C10orf67, ENSG00000248117, DYNC2I2, RPS6, AL020996.1, HEXIM2-AS2, RAB4A, ALG1L9P, TTC39C-AS1, LINC03002, SEMA3G, AC011840.3, AC108488.1, ENSG00000233747, CYTIP, TMEM52, PAPOLG, YIPF3, LFNG, CERS5, ADGRE5, AC013652.2, ZNF576, STPG1,
RNA5SP283, TFDP1, AC079942.1, AL359636.1, LOC100130801, SNAI2, HAGHL, AP001189.5, RPLP2, KIN, AC078929.1, LINC01339, TAP1, AL365436.2, LINC03040, ENSG00000269546, FAM30A, AF124730.1, SPDYC, C2orf42, RNU6-1067P, PEX10, MAP4K3, POLR2J2, PRXL2B,
CCZ1, TINAGL1, RASSF1, MAGEA10, ENSG00000278180, ENSG00000249421, LINC02762, FBN3, LINC03234, MARCHF9, MAL2, FOXC2, CORO1C, MED29, LOC100129847, AC025810.1, AC244453.3, ENSG00000224093, USH1G, AC080188.1, GNG12-AS1, ZBTB17, XKRX, VARS1, AC090409.1,
HIST1H3B, CLTCL1, AL050403.2, FMNL3, SAP30-DT, ENSG00000282840, TMEM229B, ENSG00000213297, HAUS3, ELOVL3, MUC20, RNVU1-31, SUGT1P4-STRA6LP-CCDC180, HBAP1, ENSG00000234509, ENSG00000244668, ENSG00000183586, SSR4, TMEM129, CHSY1, AC233992.3, LMO4, INCA1, ADCY6, DCK,
PDZD2, ENSG00000268870, DRC12, BLVRA, AC006026.3, PGCKA1, SLC22A15, BICDL1, GDE1, LOC102724023, CCNF, ENSG00000215790, LINC00642, EEF1D, ENSG00000258734, CTNND1, ENSG00000224448, ENSG00000278041, DCAF7, ZNF547, RMI2, MICALL2, ENSG00000267658, C2CD3, AL139424.1,
ZNF777, FAM168A, ENSG00000228043, ETS2, UFD1-AS1, CDC50B, MACC1, STUM, TEX53, RAB27A, GPANK1, TRIM39, AKR1C1, CABYR, AC015911.2, DDIAS, TRBV30, BICRA-AS2, DNAJC25-GNG10, AC008403.3, BAD, ABHD3, SDAD1, ENSG00000279183, BRWD1,
PDCD6IP, AC079949.1, LENEP, LOC102723324, TIGD4, AC010336.3, FUBP1, ENSG00000224418, RMC1, POM121L2, M6PR, ENSG00000249773, TMPO-AS1, CCDC88C-DT, MEF2A, ENSG00000241456, C19orf53, STK38, HS6ST2, ZNF626, ILKAP, NUAK1, SCUBE2, OGDHL, ENSG00000225675,
ENSG00000272057, ZNF800, SLC9A7P1, NELFA, MACROH2A2, ANKRD36C, VSIR, ALDH1L1-AS2, NDUFA12, RAET1K, CNN3, RNU6-682P, LINC01988, GLOD5, MIR337, ENSG00000237517, WDR5B, ORC1, PDLIM7, ECHDC3, MIR654, AC002368.1, RMRP, ENSG00000182912, SLC34A2,
DDX23, TUBA4B, RND2, BTBD19, ADAMTS7P4, ZMAT1, GLUD1, COL18A1, PEAR1, SAMD4A, ISOC1, SLU7, FADS3, EEF1E1, STX11, ENSG00000230061, TP53TG1, DHX16, MICOS10, TP53RK, VPS72, TMCC2, CTB-1I21.1, AC103724.3, SCLT1,
EMG1, TREX2, ZC3H8, STK38L, ENSG00000272933, P3R3URF-PIK3R3, ABHD17A, OLFML2B, REPS2, CALB2, ENSG00000283396, ARSL, MED26, ENSG00000203709, RAB5B, FAM157A, ENSG00000255427, EXTL3, GATM, GALNT15, PTCD3, IFI27L1, SENP1, INS-IGF2, PCDHGB2,
AP001107.2, CNNM3, KIF20B, SCD, SYT8, ATAD2B, ENSG00000280916, PRKAB2, VGLL3, LINC01950, RASAL1, AC022509.4, LINC01513, AC025752.1, LOC646012, CTDSP1, PLA2G4E-AS1, PTMS, LGR4-AS1, BIRC3, ARNT2-DT, ENSG00000213383, ENSG00000253801, RCAN2-DT, GALNS,
OGT, PDLIM5, DLST, AC007786.3, EFNA4, GLUD1P3, ENSG00000230955, TNFSF13B, ENSG00000223813, MIS18A, ENSG00000267696, TMEM43, PTGER2, ENSG00000213046, KLLN, ENSG00000254860, ENSG00000279114, CD2AP, ENOSF1, ENSG00000259560, TCEAL1, RFC1, CALU, ZNF286A, RERGL,
ETNK1-DT, LRRC47, ENSG00000226981, MTNAP1, SPICE1, CHTOP, ALDH1A3, ENSG00000128692, SNORA84, PCAT19, DBR1, FTO, AP1M2, ANXA11, WDR11-DT, GPATCH4, PNPT1, ENSG00000258790, CELF1, EDRF1, ELFN1-AS1, H4C3, CEROX1, TRGV5P, AC099550.1,
OLIG1, RNVU1-32, ZNF784, MIR4482, ENSG00000258101, MECOM, LINC02709, SLC44A2, CD46P1, C14orf180, EFHD1, SCGB2B2, NSG1, LSM10, ALG10, LINC02259, PLEKHM3, AC093833.1, EIF1, KRT20, IL1RAP, DDO, PHF21B, LTBP1, HCK,
HDAC4, IGLV7-46, PEA15, SNORA7A, SOX7, ARSB, AC117462.1, RFWD3, MIER2, ENSG00000204188, AC025048.1, ENSG00000275784, SORD2P, CRHR1, CD302, BNC2, UBTD1, BAIAP2-DT, AKT3, TNFRSF11B, AC104532.2, NTM, CTBP1-AS, ENSG00000243744, TNFRSF1A,
USP41P, AC244453.1, GUSBP2, AC004771.3, VPS39, NCBP2, METTL14-DT, BTG2, ENSG00000269460, PACSIN1, ENSG00000269921, ENSG00000273257, ABCD1, SPINK2, LOC124909376, NSD2, DSCAM-IT1, AP000879.2, CNIH4, KISS1, ZMYM4, FBXO38, ENSG00000277427, AC087521.1, NIP7,
BLZF1, ENSG00000234685, QSOX2, CBX7, CDKN2C, PACS1, PPP6R3, TUSC1, C1orf53, PGBD5, REV3L, SHBG, EGFLAM-AS5, SRD5A3-AS1, ARFIP1, ENSG00000270321, AC139887.1, ETNK1, MPI, ENSG00000263082, ENSG00000259003, USPL1, PPP1R1C, VNN2, CMIP,
SHISAL1, RNU6-304P, ENSG00000249096, ISCA2, ADGRA2, RGS17, AC108868.2, ARL14EPL, CAB39, ADAM10, RCAN2, FAM110C, CFAP97, PNLIPRP1, XDH, PAK4, BTNL9, CSRP1-AS1, TRPC3, GLIPR1, CLTRN, LINC02777, FAM120C, SLC25A45, SULT1E1,
RFC5, CBLL1-AS1, ANGPTL1, AC020978.4, AIF1, ABHD14B, MIR3907, C19orf44, FGF13, AC016586.1, ENSG00000244086, UTP15, AC004917.1, PAG1, WNT3A, THRB, VASN, P3H1, SLC26A6, RUNX1T1, AC018653.3, AURKC, HAPLN2, ST7-AS1, AC104961.1,
ANG, HSF1, TLX3, AC004069.1, RPL26L1, AC004241.4, LINC02371, SBNO1-AS1, AP2M1, LINC02901, ENSG00000268723, CCDC42, NRF1, ENSG00000234816, PPIE, MRM3, TWNK, ENSG00000257345, COL5A3, PPP2R3A, PRKCA, EIF3J, FAM225B, UBN1, ENSG00000260347,
MYH9, GSX2, LINC02159, ASB5, SLC16A3, DERL1, RNU6-295P, HOMER2, XPNPEP3, ENSG00000279423, ENSG00000232787, SEC61A2, TGFB1I1, SLC30A6, SLC17A9, PDZD9, LAIR1, ESRRA, CIRSR, TBL1X, DNAJC17, C5orf24, ENSG00000257512, LINC00964, BNIP3,
LINC02583, SOCS4, C3orf49, MAT2B, ZRANB2, ENSG00000280414, MICU2, MTFMT, RBM47, PLEKHA4, MIR6813, PITPNA, ENSG00000254348, NXF1, NFATC2, CSTF1, CSTF3-DT, AL645924.1, RNF144B, HAAO, SNHG4, FLT3, GATAD1, TNS3, LYPD6,
RASSF4, NUP153, GLRA1, TRAPPC2, ZNF454, TMEM64, NBPF25P, PSG8, ANAPC15, SNORD42B, ZNF354C, B3GAT2, SRRM2, CCT2, SLC22A20P, LRRC75B, TMEM126A, ENSG00000248966, PIERCE1, ENSG00000243024, ZEB1, ENSG00000238221, PGBD2, ATP10A, PARP16,
RPL23AP77, AL360012.1, ENSG00000253204, PWWP2A, B4GAT1, ACAD9, MIR8089, MRPS21, FHL1P1, EPHX4, RNU6-1084P, SLC9A8, LRRTM4, ENSG00000225402, ARHGAP30, HMGN1, ZBTB11-AS1, PIAS4, FNTA, STX17, CBX3, PRDM5, SOWAHB, AC007390.2, ENSG00000223899,
ENSG00000232903, ENSG00000228015, AC093248.1, SETD1B, LOC105372165, LSM2, CEP128, MT-CYB, EREG, LINC01381, GALNT3, NACC2, SNORA78, KIRREL3-AS3, ATOSB, H3C8, TEC, SLC6A15, MIR200C, RN7SKP114, DCLK1, ENSG00000223725, ENSG00000239736, SLC8A3, TSLP,
CHTF18, CELF2-AS2, HNRNPF, ELN-AS1, OSTM1, SOCS2, ABCC6, RPL23AP20, WDR91, H4C16, AL352984.1, RPS12, SNORD13, GBP3, ENSG00000256377, AC022098.2, INTS3, MIR6816, RCCD1, IBA57, SYNJ2, RASGEF1A, LOC101927661, LARP1BP2, ENSG00000232238,
SPATA17, ENSG00000278020, DHDDS, CXXC4, KRTCAP2, LINC01914, NRSN2, SMAD3, AL023881.1, LOC105370792, XNDC1N, AC130710.1, CCDC138, LINC00479, ENSG00000262879, MIP, ENSG00000279487, ENSG00000257052, SNHG15, KATNAL2, HEIH, CDCA4, LDLRAD4-AS3, PSMA3-AS1, ENSG00000240163,
AC018904.2, EPHA10, KIAA0319, TEAD1, JRK, AL451069.2, UNC5C, ANO6, IFITM2, GCNT2P1, UBE2I, PCBP3, TRAPPC5, MIR4531, LOC107984322, CHST15, AGTRAP, ENSG00000236437, B4GALNT3, MIR770, ENSG00000231228, CDK5RAP2, NFIC, CAPN14, ENSG00000280440,
AC100827.4, FRG1HP, TOP3B, ZNF674, LLGL2, ABCB4, TMEM205, ANXA2, LINC00652, SVIP, SUCLG2, ENSG00000258425, SPAG5, STRADA, WHAMM, MYDGF, TMC6, LINC02882, CUEDC2, KAT6A, MIR4672, FNBP1, ENSG00000270402, ANLN, HSDL1,
TBC1D25, ANKMY2, ENSG00000213250, CEP72, TMEM254, AC009950.1, DZIP3, ENSG00000224367, SNORD65B, ENSG00000229190, LOC100133029, RHOBTB2, STAP2, ATG9A, AC005828.4, ENSG00000267261, EAF2, ENSG00000238045, SPATA20, CDKN2AIP, CYP4V2, ENSG00000242736, ANKDD1B, NAP1L6P, ADPRS,
ISG15, MBD3L1, SUPT20H, EPB41L2, ENSG00000235050, SELL, SAXO5, ENKUR, DDR1, ANKRD39, TIMM44, ENSG00000266304, TSKU-AS1, ENSG00000235159, VCL, GRIN2D, ENSG00000269473, ENSG00000176654, CARD14, UBFD1, RTL10, GLIPR1L2, PDCD2, SLC16A13, ENSG00000277977,
ENSG00000267699, RRAD, ERO1A, MCPH1-DT, WDFY1, ADM2, ALDH3A2, TBC1D5, ENSG00000232508, CCR1, ENSG00000280852, RNASE7, CCDC171, PRSS27, STMN1, AL591742.2, MAST2, ZNF511, ENSG00000235489, POPDC1-AS1, ENSG00000237436, MUC1, ZNF35, RNF126, ENSG00000258636,
ENSG00000214347, NBPF1, RASL12, ENSG00000279450, AP005262.2, ENSG00000246263, DDX39B-AS1, AC138904.3, ENSG00000228485, TPM3, INPP5K, SLIT2, ENSG00000181741, ZNF19, TOM1L1, NCALD, SLC19A1, SLC44A4, ZP1, RNASEH1P1, FGD5-AS1, LHX6, SCUBE3, HIVEP1, LINC00707,
GAMT, UBXN4, GPX1, QRFPR, ATP5PDP1, ENSG00000280717, KIF20A, ENSG00000259171, CCDC61, DLGAP4-AS1, BHLHE40, MAGIX, IGFN1, MIR3973, COL8A1, POLR1HASP, ZSCAN20, AC068418.1, LINC01144, TRIB1, AC144836.1, DBNDD1, MTNR1A, TIFAB, RRP8
